cyclic nucleotide binding (GO:0030551)
Caenorhabditis elegans, WormEnrichr library GO Molecular Function GeneRIF Predicted zscore

Set type: genes predicted for the term from their co-expression with genes already linked to it

Genes (200):
tag-180, jip-1, mfsd-6, flp-9, F54G2.1, qui-1, mef-2, unc-104, dop-1, cmk-1, unc-36, R13H4.5, egl-8, unc-43, F19C6.3, srsy-2, pitp-1, flp-1, unc-79, drn-1, gar-2, T09B9.3, pde-4, fbxa-24, amt-3,
tom-1, gpcp-1, xbx-5, sol-1, F20D6.8, frpr-18, hif-1, cho-1, lgc-58, pghm-1, slo-2, nlp-99, glb-24, mpz-1, eat-4, pgal-1, kcnl-3, acr-2, nhr-1, scd-2, ser-2, jnk-1, mec-1, cha-1, tent-5,
shw-1, rbf-1, ncx-4, egl-21, sue-1, snet-1, twk-43, tmem-132, glc-3, R02D5.6, npr-27, nssp-70, unc-77, tbc-8, pde-1, K05F1.6, daf-37, K02F2.5, mec-9, kvs-3, dgk-5, F10E7.9, prhg-1, gpr-158, ilcr-1,
mec-4, ZK54.3, tyra-3, nhr-88, unc-9, nca-2, tax-6, C34B4.3, rga-6, twk-17, arcp-1, dop-5, sphr-1, dmsr-1, unc-25, cdka-1, F57C7.4, seb-3, nlp-21, nrsn-1, DH11.5, kcnl-2, T28D6.5, clh-2, lgc-39,
npr-29, plc-1, clip-1, unc-80, cal-4, nep-11, acy-2, T12A7.2, snt-4, gbb-2, K09E4.4, sbt-1, kcc-2, frpr-2, lite-1, F20A1.4, ckk-1, apt-9, T27A10.2, exp-2, dop-2, lron-6, F54C9.7, kin-1, mec-7,
unc-14, H01G02.3, ZC581.9, VM106R.1, nep-26, W05F2.7, cab-1, ptl-1, gar-1, F32B5.7, dmsr-8, irk-1, unc-7, pll-1, lgc-38, H10E21.5, C26D10.6, unc-10, sipa-1, npr-3, unc-103, npr-28, nlp-13, rab-3, aexr-3,
shk-1, arrd-6, unc-58, frpr-9, npr-2, ZC443.4, frm-8, unc-2, olrn-1, rgs-6, nlp-14, unc-13, trp-1, kcnl-1, glb-25, pdfr-1, glr-5, lron-5, cpna-5, pdf-1, flp-19, R13H7.2, nlp-1, trk-1, camt-1,
lim-9, nlp-8, daf-5, egl-47, npr-16, T07F12.4, madd-4, marc-5, lgc-56, npr-18, unc-18, ckr-2, unc-41, mec-18, lgc-57, ida-1, F28E10.1, kvs-2, abts-3, shl-1, mgl-3, nrx-1, F21D12.3, tpa-1, aat-5
